MP:0000813 abnormal hippocampus layer morphology
Mus musculus, Enrichr library MGI Mammalian Phenotype 2017

Set type: genes associated with a phenotype

Genes (12):
Bicd2 Apc2 Ctnna2 Reln Dab1 Lmnb2 Cdk5r1 Kif2a Ppp1r9b Cdk5 Ywhaz Lrp8
